# autosomal recessive chronic granulomatous disease 4

Organism: Homo sapiens
Source: Alliance of Genome Resources disease annotations
Evidence codes: IAGP association of genotype and phenotype

A chronic granulomatous disease characterized by autosomal recessive inheritance that has material basis in mutation in the CYBA gene on chromosome 16q24.2.

Associated genes (1):
- CYBA (cytochrome b-245 alpha chain): implicated, IAGP

Identifier: DOID:0070193
Synonyms: autosomal recessive chronic granulomatous disease cytochrome b-negative; autosomal recessive cytochrome b-negative CGD; CGD4; CGD due to deficiency of the alpha subunit of cytochrome b; chronic granulomatous disease due to deficiency of CYBA; chronic granulomatous disease due to deficiency of the alpha subunit of cytochrome B
Parent terms: is a autosomal recessive disease; is a chronic granulomatous disease
